# dCMP kinase activity

Organism: Macaca mulatta
Source: Gene Ontology annotations
Aspect: molecular function
Evidence codes: IEA electronic annotation

Catalysis of the reaction: ATP + dCMP = ADP + dCDP.

Genes annotated directly (3):
- AK7 (adenylate kinase 7): enables, IEA
- AK8 (adenylate kinase 8): enables, IEA
- CMPK1 (cytidine/uridine monophosphate kinase 1): enables, IEA

Identifier: GO:0036431
Synonyms: ATP:dCMP phosphotransferase activity
Parent terms: is a deoxynucleoside phosphate kinase activity, ATP as phosphate donor
